Organism: Gallus gallus
Source: Gene Ontology annotations
Aspect: biological process
Evidence codes: IBA biological aspect of ancestor; IEA electronic annotation

Genes annotated directly (2):
- CD226 (CD226 molecule): involved in, IBA
- PTPRC (protein tyrosine phosphatase, receptor type C): involved in, IEA

Further genes annotated to more specific terms (1):
- APPL2 (adaptor protein, phosphotyrosine interacting with PH domain and leucine zipper 2)

GO term: positive regulation of Fc receptor mediated stimulatory signaling pathway
Any process that increases the rate, frequency or extent of the Fc receptor mediated stimulatory signaling pathway.
Identifier: GO:0060369
Synonyms: positive regulation of Fc receptor mediated stimulatory signalling pathway
Parent terms: is a positive regulation of signal transduction; is a positive regulation of immune response; is a regulation of Fc receptor mediated stimulatory signaling pathway
Regulates: positively regulates Fc receptor mediated stimulatory signaling pathway
Child terms with annotated genes: positive regulation of Fc-gamma receptor signaling pathway involved in phagocytosis (1)
